Organism: Aspergillus nidulans FGSC A4
Source: Gene Ontology annotations
Aspect: molecular function
Evidence codes: IBA biological aspect of ancestor

Genes annotated directly (2):
- ANIA_01351 (pentatricopeptide repeat protein): enables, IBA
- ANIA_07450 (putative mitochondrial respiratory complex I chaperone (Cia84)): enables, IBA

GO term: protein-RNA sequence-specific adaptor activity
A protein adaptor activity characterized by the capacity to selectively recognize and interact with RNA molecules in a sequence-specific manner. Entities possessing this activity typically exhibit discerning binding preferences for specific nucleotide sequences within RNA molecules, enabling the identification and engagement of distinct RNA motifs or structural elements. This function is integral to various biological processes, including RNA processing, transport, and regulatory mechanisms, contributing to the specificity and precision of cellular RNA-related activities.
Identifier: GO:0160134
Parent terms: is a protein-RNA adaptor activity
